AP3B2 (Homo sapiens): relations recorded in curated interaction databases

AP3B2 interacts with ADAP1 (HPRD) [PMID 12565890]; AP3D1 (BioGRID) [PMID 23144738]; AP3M1 (IntAct/BioGRID) [PMID 28514442, 33961781, 35831314]; AP3M2 (BioGRID) [PMID 35831314]; AP3S1 (IntAct/BioGRID/HPRD) [PMID 9118953, 28514442, 33961781, 35831314]; ARRB2 (IntAct/BioGRID) [PMID 11877451, 17620599]; ATG9A (BioGRID) [PMID 34369648]; ATM (HPRD) [PMID 9707615]; CLTC (BioGRID/HPRD) [PMID 9545220]; CREB3L3 (BioGRID) [PMID 33961781]; CSNK1A1 (HPRD) [PMID 10930456]; CUL5 (BioGRID) [PMID 31253590]; DAXX (IntAct/BioGRID) [PMID 24981860]; DTNBP1 (IntAct/BioGRID) [PMID 26186194, 28514442, 33961781]; EDA (IntAct/BioGRID) [PMID 26186194, 28514442, 33961781]; EPB41L3 (BioGRID) [PMID 33961781]; ERBB2 (IntAct/BioGRID) [PMID 31980649]; GPM6A (BioGRID) [PMID 33961781]; HADHB (BioGRID) [PMID 31536960]; KIF14 (BioGRID) [PMID 31586073]; MAPT (IntAct) [PMID 32812023, 35063084]; NEK4 (IntAct/BioGRID) [PMID 25798074]; NFKBIL1 (BioGRID) [PMID 33961781]; NTRK1 (BioGRID) [PMID 25921289]; PLD1 (BioGRID) [PMID 35007762].
AP3B2 interacts with PLEKHA4 (BioGRID) [PMID 31091453]; PREX1 (BioGRID) [PMID 26792863]; RUFY1 (BioGRID) [PMID 23144738]; SEC62 (BioGRID) [PMID 33961781]; SNAI1 (BioGRID) [PMID 29331416]; SNCA (BioGRID) [PMID 36634849]; SYT2 (BioGRID) [PMID 33961781].
AP3B2 is in a complex with AP3B1 (CORUM) [PMID 9151686, 16837549]; AP3D1 (IntAct/CORUM) [PMID 9151686, 10611976, 14681455, 15537701, 16837549, 19497727 and 1 more]; AP3M1 (CORUM) [PMID 9151686, 16837549]; AP3M2 (IntAct/CORUM) [PMID 9151686, 10611976, 14681455, 15537701, 16837549, 19497727 and 1 more]; AP3S1 (IntAct/CORUM) [PMID 9151686, 10611976, 14681455, 15537701, 16837549, 19497727 and 1 more]; AP3S2 (IntAct/CORUM) [PMID 9151686, 10611976, 14681455, 15537701, 16837549, 19497727 and 1 more]; BLOC1S1 (CORUM) [PMID 16837549]; BLOC1S2 (CORUM) [PMID 16837549]; BLOC1S3 (CORUM) [PMID 16837549]; BLOC1S4 (CORUM) [PMID 16837549]; BLOC1S5 (CORUM) [PMID 16837549]; BLOC1S6 (CORUM) [PMID 16837549]; DTNBP1 (CORUM) [PMID 16837549]; SNAPIN (CORUM) [PMID 16837549].